Central amygdalar nucleus
Mus musculus, Enrichr library Allen Brain Atlas

Set type: genes expressed above or below the brain average in a brain structure
Resource: http://www.brain-map.org/

Up-regulated or higher (301):
Ovgp1 Gas2l3 Scn5a Mef2b Cd68 Lhx6 Aup1 Twist1 Gad1 Upk1b Fhl1 Npy2r Crtc2 Mphosph6 Fubp1 Rgs17 Hdhd5 Armc9 Mfge8 Tmem138 Abl1 Gcm2 Pnmt Chmp1b Otof
Acy1 Tceal5 Tmem35a Wls Smagp Ino80 Dock10 Slc22a14 Ecel1 Ppp1r9a Usp22 Dlx6 ZNF726 Svopl Eif2ak3 C10ORF90 Kcnh6 Twf2 Pla2g5 Pax6 Slc5a3 Rgs2 Hoxb8 F13a1 Sh2d5
Nsg1 Eps8l1 Nagk Exoc7 Gnai2 Gpc3 Bnc1 Csrnp2 Gjd4 Cdh4 Rxfp2 Trim35 Mrps5 Mrgprx2 Serpina6 Pbx3 Lrtm1 Psph Bcorl1 Cd28 Cpsf3 Mrpl1 Krt23 Slc52a2 KIAA2022
Brip1 Smarcd3 Tomm70a Xpo7 Cdo1 Chl1 Caskin1 Prph2 Prph Dpy19l3 Stim1 Gps2 Elfn1 Gdf1 Riok3 Mest Vps54 Cpne5 Zdbf2 Exd1 Tecta Ilf2 Fam110c C2cd2l Col25a1 Nt5e
Klf8 Pak3 Spg21 Traf1 Snrnp27 Col9a3 Htr1b Tekt4 Kif23 Rgs9 Ucn Casp6 Blcap Alk C11ORF96 Slc25a26 Ngb Opn1sw Gpr88 Npat Bst1 Pde1c Adora2a Tac2 Wfs1
Rgl1 P2rx7 Gpr83 Nras Pex5 Pgbd1 Nts Gdf6 Psme1 Lancl2 Fyco1 Doc2b Junb Rpl21 Eif2b2 Tmem11 Thbs3 Dkc1 Rcn1 Drd1 Acvr2a Prr3 Slc15a1 Bcl2l2 Slk
Tmem120b Rps6ka2 Kazn Elk3 Cyb5b Lbr Prkacb Lcmt1 Rai2 Nxph2 Sorbs2 Tacr1 Dhx34 Nr2f1 C5ORF52 Irak4 Arhgap19 Pdyn Man1a Rdh5 Zfp473 Xpr1 Sulf1 Acaa2 ZNF613
Tmem237 Ulbp1 Penk Spink8 Slc35d3 Gstz1 Gnpat Oprd1 Ltv1 Ptpdc1 Magel2 Stk26 DEFB116 Otop3 H1f8 Otor Pnck Chchd6 Prlr Cpa3 Mindy4 Txndc5 Hap1 Bpifb3 Camk1g
Cep70 Necab2 Rps19 Spata6 Cpne2 MGC50722 Gabrg1 Tgm6 Ssr3 Entpd1 Ilkap Zfp667 Ankfn1 Npc2 Six3 Sox8 Camk2d Gpr17 C3ORF14 Folr1 Seh1l Lypd1 Myh11 Drd2 Otulinl
Rbsn Slc32a1 Tomm6 Fcer2a Meaf6 Insyn2a Mdp1 Polr2k Slco2b1 C1ORF123 Nme4 Rsph4a Fermt1 Atxn7l1 Adcy5 Ascc2 Tpmt Abca8b Cfap65 Cd209a Lamb3 Apln Rrs1 Ing4 Lmo7
P2ry12 Lag3 Tceal9 Mpzl1 Sesn3 Pigm RNASET2 Snai2 Pde10a Mef2a F5 Rps6ka5 Zfp92 Bcl3 Sbds Ric8b Tmem9 FCGR1A Gata3 Mbtd1 Scml4 Klk9 Ints3 Npepl1 Pcdh19
Necab1 Traip Fndc3a Ttr Ephx2 Araf Spc24 Mertk Gabrb1 Mcoln2 Crhr2 Calml4 Selplg Ssbp2 Ets2 Col6a1 Cdkn2c Pnoc Clip4 Tacr2 Gpr171 Gpr101 Gad2 Mnx1 Diablo

Down-regulated or lower (300):
Abt1, Acer1, Actl7b, Agtrap, Angpt4, Apcs, Aqp9, Arsj, Atrx, Bicd1, Bmpr1b, Brf2, Bsnd, C10ORF88, C15ORF27, C17ORF53, C17ORF74, C1ORF174, C1ORF52, C1ql4, C2ORF44, C2ORF88, C9ORF41, Ca5a, Cabp4,
Casp9, Ccdc120, Ccdc18, Ccl17, CCL3L3, Ccne2, Cd300lg, Cdc26, Cdca4, Cdk2ap2, Cdx4, Cebpg, Cetn3, Chaf1b, Chchd1, Chchd4, Chst7, Chsy1, Chtf18, Clcn7, Cntn6, Cox7b, Cpne1, Crbn, Creb3l1,
Crlf2, Cst8, Ctrl, Cxcr2, CXORF23, Cyb5d1, D2hgdh, Dcdc5, Dcun1d4, Dcx, Ddx11, Decr1, Dis3, Dlgap5, Dmbx1, Dtwd2, Ebf2, Eddm3b, Edem1, Eif3k, Elmod2, Eml3, Ephb3, Epo, Epyc,
Erc1, Ermp1, Etfb, Eya3, Fam78b, Fam81b, Fancc, Fastkd2, Fbxo32, Fcrla, Fgf23, Fmnl3, Folr2, Fyttd1, G6pdx, Gba1, Golph3, Gpr179, Grhl2, Gstm2, Gtpbp8, Gtse1, Gys1, H1f3, Hao1,
Hat1, Hck, Hecw1, Hepacam2, Hormad1, Hoxb6, Hsd11b2, Hus1, Ibsp, Igbp1, Igf1r, Ighmbp2, Il15ra, Il17rb, Impdh1, Inhbb, Insl6, Ints12, Irx4, Itga2, Itgad, Kat5, Kcne3, Kcnj11, Kcnj8,
Klf15, Klhl9, Klkb1, Krt81, Lamtor3, Larp4, Lars2, Lats1, Layn, Lctl, Lipi, Lmna, Lmod2, LOC100507656, LOC101929469, LOC390937, Lpcat1, Lrrc10, Lrrc47, Lrrc63, Lrrc8c, Mab21l2, Mettl5, Mga, Mier1,
Mkrn2, Mkrn3, Mpzl2, Ms4a7, Myb, Myh13, Napsa, Ncf4, Nkd1, Nme5, Myc, Nr1d1, Nrbp1, Nrg4, Nubp2, Nus1, Ociad1, Or10q1, Or10v1, Or52b4, Oxa1l, Pacsin3, Pak4, Pals2, Pappa2,
Paqr8, Pcbd2, Pcdhac1, Pcyox1l, Pdcl3, Peli2, Phf20, Phf5a, Pik3ap1, Pilra, Pkd2l1, Pld5, Plg, Pm20d2, Pom121l2, Pou2f3, Ppef1, Ppih, Ppp4c, Prmt7, Prodh2, Prop1, Prr9, Psmb2, Psmg3,
Pstk, Ptx4, Pus7l, Rab33a, Rab39b, Rag2, Rbm27, Rbm3, Rbpj, Rd3, REG1A, Rhoj, Riok1, Rnf144a, Rprd1b, Rtn4ip1, Rttn, S100a4, Sall4, Scand1, Sec24b, Sfn, Sfrp2, Shcbp1, SIAH1,
Slain2, Slc20a2, Slc25a39, Slc2a2, Slc38a4, Slc38a5, Slc61a1, Slc7a6os, Slc7a7, Smarcd2, Smc6, Snx19, Snx6, Sowahb, Spry4, Srprb, Stambpl1, Stmn4, Styxl1, Sufu, Suox, Susd3, TAS2R7, Tcf7l1, Tektl1,
Tespa1, Thap1, Thrsp, Timm10, Tmem121, Tmem169, Tmem238, Tmem89, Tnni3, Tomm40l, Tonsl, Topors, Tpcn2, TPD52L3, Traf5, Trim56, Trim68, Trip6, Trmt11, Tstd2, Ttf2, Ttn, Tubgcp4, Tubgcp6, Uap1l1,
Ubash3a, Ufsp2, Uggt2, Unc13c, Upf2, Urod, Usp39, Utp3, Vars1, Vhl, Vwce, Wdr25, Wnt8b, Ythdf2, Zbtb25, Zbtb7b, Zc4h2, Zfand2a, Zfp1, Zfp143, Zfp30, Zfp608, ZNF251, ZNF519, ZNF790
